# ribonuclease MRP activity

Organism: Saccharomyces cerevisiae S288C
Source: Gene Ontology annotations
Aspect: molecular function
Evidence codes: IBA biological aspect of ancestor; IDA direct assay; IEA electronic annotation; IMP mutant phenotype

Catalysis of the site-specific cleavage of RNA by a catalytic RNA-mediated mechanism; substrates include the A3 site in the ITS1 of pre-rRNA.

Genes annotated directly (9):
- NME1 (ncRNA): contributes to, IMP PMID:8247008; IMP PMID:8290578; IMP PMID:8602511 | enables, IEA
- POP1 (ribonuclease P/MRP protein subunit POP1): contributes to, IMP PMID:16618965
- POP3 (Pop3p): contributes to, IMP PMID:9029160; IBA
- POP4 (RNase P/RNase MRP complex subunit): contributes to, IMP PMID:9085845
- POP5 (RNA-binding protein POP5): contributes to, IDA PMID:9620854; IMP PMID:9620854 | enables, IDA PMID:11413139
- POP6 (ribonuclease P/MRP protein subunit POP6): contributes to, IMP PMID:9620854
- POP7 (ribonuclease P/MRP protein subunit POP7): contributes to, IDA PMID:9620854; IMP PMID:9620854; IBA
- POP8 (ribonuclease P): contributes to, IDA PMID:9620854; IBA
- RPP1 (RNA-binding RNA processing protein RPP1): contributes to, IMP PMID:9353260; IMP PMID:9620854

Complexes and other annotated entities (1):
- Ribonuclease MRP complex: enables, IDA PMID:32586950

Identifier: GO:0000171
Synonyms: RNase MRP
Parent terms: is a RNA endonuclease activity; is a hydrolase activity, acting on ester bonds
